# Thrap3 (thyroid hormone receptor associated protein 3)

Organism: Mus musculus
Source: TransmiR v3, ChIP-seq

Level 1: binding at a predicted promoter (2):
- mmu-mir-101c
- mmu-mir-1970b

Level 2: binding at a promoter supported by high-throughput data (1):
- mmu-mir-7117
